# virulence: absent

Organism: Candida albicans SC5314
Source: Candida Genome Database phenotype annotations

The ability to cause disease in another organism.

Genes whose perturbation gives this phenotype (145):
- OLE1 (stearoyl-CoA 9-desaturase): repressible, heterozygous diploid, large-scale survey PMID:21135205
- TIM50 (protein translocase subunit): repressible, heterozygous diploid, large-scale survey PMID:21135205
- RIB2: repressible, heterozygous diploid, large-scale survey PMID:21135205
- GCD6 (translation initiation factor eIF2B catalytic subunit epsilon): repressible, heterozygous diploid, large-scale survey PMID:21135205
- RPO41 (DNA-directed RNA polymerase): repressible, heterozygous diploid, large-scale survey PMID:21135205
- CLA4 (serine/threonine protein kinase): null, homozygous diploid, classical genetics PMID:9259554
- ARO1 (Aro1p): repressible, heterozygous diploid, large-scale survey PMID:21135205
- SAP2 (Sap2p): null, homozygous diploid, classical genetics, fully abrogates the ability of C. albicans to enter the mouse brain after intravenous injection PMID:37819761
- GUS1 (glutamate--tRNA ligase): repressible, heterozygous diploid, large-scale survey PMID:21135205
- CDC60 (leucine--tRNA ligase): repressible, heterozygous diploid, large-scale survey PMID:21135205
- ALG7 (UDP-N-acetylglucosamine--dolichyl-phosphate N-acetylglucosaminephosphotransferase): repressible, heterozygous diploid, large-scale survey PMID:21135205
- PEP7 (Pep7p): null, homozygous diploid, classical genetics PMID:17005990
- TBF1 (Tbf1p): repressible, heterozygous diploid, large-scale survey PMID:21135205
- ERG27 (3-keto-steroid reductase): repressible, heterozygous diploid, large-scale survey PMID:21135205
- ARC35 (Arc35p): repressible, heterozygous diploid, large-scale survey PMID:21135205
- GSC1 (1,3-beta-glucan synthase): repressible, heterozygous diploid, large-scale survey PMID:21135205
- SWI1 (Swi1p): null, homozygous diploid, classical genetics PMID:16647065
- ERG6 (sterol 24-C-methyltransferase): repressible, heterozygous diploid, large-scale survey PMID:21135205
- ARP2 (actin-related protein 2): null, homozygous diploid, classical genetics, complement-5 (C5)-deficient mice, no kidney colonization; does not elicit host induction of interleukin 6 (IL-6) or creatine kinase (C PMID:20141603
- BRN1 (condensin subunit): repressible, heterozygous diploid, large-scale survey PMID:21135205
- SUI2 (translation initiation factor eIF2 subunit alpha): repressible, heterozygous diploid, large-scale survey PMID:21135205
- VTI1 (v-SNARE protein): repressible, heterozygous diploid, large-scale survey PMID:21135205
- DPB4 (DNA polymerase epsilon noncatalytic subunit): null, homozygous diploid, classical genetics PMID:39207097
- PAP1 (polynucleotide adenylyltransferase): repressible, heterozygous diploid, large-scale survey PMID:21135205
- TEC1 (transcription factor TEC1): null, homozygous diploid, classical genetics PMID:11069668
- EFT2 (elongation factor 2): repressible, heterozygous diploid, large-scale survey PMID:21135205
- ERG8 (phosphomevalonate kinase): repressible, heterozygous diploid, large-scale survey PMID:21135205
- SPA2 (Spa2p): null, homozygous diploid, classical genetics PMID:12940995
- CDC42 (Rho family GTPase): misexpression, heterozygous diploid, classical genetics PMID:12582118
- PUP1 (proteasome core particle subunit beta 2): repressible, heterozygous diploid, large-scale survey PMID:21135205
- MRPL6 (mitochondrial 54S ribosomal protein uL6m): repressible, heterozygous diploid, large-scale survey PMID:21135205
- VPS34 (phosphatidylinositol 3-kinase): null, homozygous diploid, classical genetics PMID:11065354; reduction of function, homozygous diploid, classical genetics, kidney colonization is reduced PMID:15632428
- FBA1 (fructose-bisphosphate aldolase): repressible, heterozygous diploid, large-scale survey PMID:21135205
- ERG9 (bifunctional farnesyl-diphosphate farnesyltransferase/squalene synthase): repressible, heterozygous diploid, large-scale survey PMID:21135205
- CEF3 (translation elongation factor EF-3): repressible, heterozygous diploid, large-scale survey PMID:21135205
- GCS1 (glutamate--cysteine ligase): null, homozygous diploid, classical genetics, BALB/c mice PMID:20966090
- RHO1 (Rho family GTPase): repressible, heterozygous diploid, large-scale survey PMID:21135205
- ERG10 (acetyl-CoA C-acetyltransferase): repressible, heterozygous diploid, large-scale survey PMID:21135205
- SRV2 (adenylate cyclase-binding protein): null, homozygous diploid, classical genetics PMID:11325951
- CCA1: repressible, heterozygous diploid, large-scale survey PMID:21135205
- CAALFM_CR01420WA (transcription factor TFIIIB subunit): repressible, heterozygous diploid, large-scale survey PMID:21135205
- NRG1 (Nrg1p): overexpression, heterozygous diploid, classical genetics, avirulent, despite organ colonization PMID:14555488; null, homozygous diploid, classical genetics PMID:11532939
- CDC24 (Rho family guanine nucleotide exchange factor): misexpression, heterozygous diploid, classical genetics PMID:12582118
- BIO2 (biotin synthase): repressible, heterozygous diploid, large-scale survey PMID:21135205
- ARO7 (chorismate mutase): repressible, heterozygous diploid, large-scale survey PMID:21135205
- PMT1 (dolichyl-phosphate-mannose-protein mannosyltransferase): null, homozygous diploid, classical genetics, exhibits no kidney colonization PMID:9694829
- CAALFM_C100510WA (3-methyl-2-oxobutanoate hydroxymethyltransferase): repressible, heterozygous diploid, large-scale survey PMID:21135205
- CAALFM_C101580WA (mitochondrial 54S ribosomal protein uL13m): repressible, heterozygous diploid, large-scale survey PMID:21135205
- CAALFM_C204570WA (uncharacterized protein): repressible, heterozygous diploid, large-scale survey PMID:21135205
- CAALFM_C104040CA (RNA-binding RNA processing protein): repressible, heterozygous diploid, large-scale survey PMID:21135205
- KRE5 (Kre5p): null, homozygous diploid, classical genetics PMID:15590817
- PRE1 (proteasome core particle subunit beta 4): repressible, heterozygous diploid, large-scale survey PMID:21135205
- EXM2 (Exm2p): repressible, heterozygous diploid, large-scale survey PMID:21135205
- GFA1 (glutamine--fructose-6-phosphate transaminase (isomerizing)): repressible, heterozygous diploid, large-scale survey PMID:21135205
- CAALFM_C110880WA (snoRNA-binding rRNA-processing protein): repressible, heterozygous diploid, large-scale survey PMID:21135205
- DBF4 (protein serine/threonine kinase activating protein): repressible, heterozygous diploid, large-scale survey PMID:21135205
- FAS2 (trifunctional fatty acid synthase subunit): repressible, heterozygous diploid, large-scale survey PMID:21135205; null, homozygous diploid, classical genetics PMID:8828218; null, homozygous diploid, classical genetics PMID:9009352
- ERG7 (lanosterol synthase): repressible, heterozygous diploid, large-scale survey PMID:21135205
- EPL1 (Epl1p): repressible, heterozygous diploid, large-scale survey PMID:21135205
- TIM44 (protein translocase subunit): repressible, heterozygous diploid, large-scale survey PMID:21135205
- CAALFM_C703850WA (uncharacterized protein): repressible, heterozygous diploid, large-scale survey PMID:21135205
- MRPL10 (mitochondrial 54S ribosomal protein uL15m): repressible, heterozygous diploid, large-scale survey PMID:21135205
- RSC2: repressible, heterozygous diploid, large-scale survey PMID:21135205
- CAALFM_CR03930CA (uncharacterized protein): repressible, heterozygous diploid, large-scale survey PMID:21135205
- PLD1 (phospholipase D): null, homozygous diploid, classical genetics, immunodeficient mice PMID:11283284
- MEX67 (Mex67p): repressible, heterozygous diploid, large-scale survey PMID:21135205
- ECM33 (Ecm33p): null, homozygous diploid, classical genetics, strain is Ura+ PMID:18546157
- GAT1 (Gat1p): null, homozygous diploid, classical genetics PMID:14617156
- MVD (diphosphomevalonate decarboxylase): repressible, heterozygous diploid, large-scale survey PMID:21135205
- KRR1 (ribosome biosynthesis protein): repressible, heterozygous diploid, large-scale survey PMID:21135205
- TEM1 (Ras family GTPase): repressible, heterozygous diploid, large-scale survey PMID:21135205
- URA5 (orotate phosphoribosyltransferase): repressible, heterozygous diploid, large-scale survey PMID:21135205
- TFG1 (transcription factor IIF subunit): repressible, heterozygous diploid, large-scale survey PMID:21135205
- PMA1 (H(+)-exporting P2-type ATPase): repressible, heterozygous diploid, large-scale survey PMID:21135205
- SPC97: repressible, heterozygous diploid, large-scale survey PMID:21135205
- RIM13 (Rim13p): null, homozygous diploid, classical genetics PMID:17251477
- SEC6 (SNARE-binding exocyst subunit): repressible, heterozygous diploid, large-scale survey PMID:21135205
- NOT4 (CCR4-NOT core ubiquitin-protein ligase subunit): null, homozygous diploid, classical genetics PMID:14702416
- RFG1 (HMG domain-containing transcriptional repressor): null, homozygous diploid, classical genetics PMID:11259598
- CAALFM_C114080WA (snoRNA-binding rRNA-processing protein): repressible, heterozygous diploid, large-scale survey PMID:21135205
- NSP1 (FG-nucleoporin): repressible, heterozygous diploid, large-scale survey PMID:21135205
- CAALFM_C111090CA (cleavage polyadenylation factor subunit): repressible, heterozygous diploid, large-scale survey PMID:21135205
- TOM40 (Tom40p): repressible, heterozygous diploid, large-scale survey PMID:21135205
- TIM23 (protein transporter): repressible, heterozygous diploid, large-scale survey PMID:21135205
- YAF9 (Yaf9p): null, homozygous diploid, classical genetics PMID:38376217; reduction of function, homozygous diploid, classical genetics, as avirulent as null mutant PMID:38376217
- CAALFM_C210740CA (tetratricopeptide repeat-containing protein): repressible, heterozygous diploid, large-scale survey PMID:21135205
- CAALFM_C206230WA (cleavage polyadenylation factor subunit): repressible, heterozygous diploid, large-scale survey PMID:21135205
- ERG13 (hydroxymethylglutaryl-CoA synthase): repressible, heterozygous diploid, large-scale survey PMID:21135205
- LIG1 (tRNA ligase): repressible, heterozygous diploid, large-scale survey PMID:21135205
- SAS10 (rRNA-processing protein): repressible, heterozygous diploid, large-scale survey PMID:21135205
- MMM1: repressible, heterozygous diploid, large-scale survey PMID:21135205
- CAALFM_C303840CA (cleavage polyadenylation factor subunit): repressible, heterozygous diploid, large-scale survey PMID:21135205
- SEC9 (Sec9p): repressible, heterozygous diploid, large-scale survey PMID:21135205
- ERG11 (sterol 14-demethylase): repressible, heterozygous diploid, large-scale survey PMID:21135205
- SPT3 (transcriptional regulator): null, homozygous diploid, classical genetics PMID:12072450
- CAALFM_C402460WA (uncharacterized protein): repressible, heterozygous diploid, large-scale survey PMID:21135205
- ARV1 (sterol homeostasis protein): null, homozygous diploid, classical genetics PMID:22142782
- ERG20 (bifunctional (2E,6E)-farnesyl diphosphate synthase/dimethylallyltranstransferase): repressible, heterozygous diploid, large-scale survey PMID:21135205
- PES1 (mRNA-binding ribosome synthesis protein): repressible, heterozygous diploid, classical genetics, Galleria mellonella (Greater Wax Moth) larvae PMID:19075239
- MAK5 (putative ATP-dependent RNA helicase): repressible, heterozygous diploid, large-scale survey PMID:21135205
- CAALFM_C102160WA (TRAPP subunit): repressible, heterozygous diploid, large-scale survey PMID:21135205
- CHS1 (chitin synthase): repressible, heterozygous diploid, classical genetics PMID:11251855; repressible, heterozygous diploid, large-scale survey PMID:21135205
- CHK1 (Chk1p): null, homozygous diploid, classical genetics PMID:10417206
- FLO8 (Flo8p): null, homozygous diploid, classical genetics PMID:16267276
- MCD1 (kleisin alpha): repressible, heterozygous diploid, large-scale survey PMID:21135205
- ERG12 (mevalonate kinase): repressible, heterozygous diploid, large-scale survey PMID:21135205
- CDC10 (septin): null, homozygous diploid, classical genetics, exhibits decreased organ colonization PMID:16858141
- NMT1 (glycylpeptide N-tetradecanoyltransferase): conditional, heterozygous diploid, classical genetics PMID:7565086
- CAALFM_C702780WA (Ran guanyl-nucleotide exchange factor): repressible, heterozygous diploid, large-scale survey PMID:21135205
- SCL1 (proteasome core particle subunit alpha 1): repressible, heterozygous diploid, large-scale survey PMID:21135205
- ERG1 (squalene monooxygenase): repressible, heterozygous diploid, large-scale survey PMID:21135205
- CAS5 (Cas5p): null, homozygous diploid, classical genetics, BALB/c mice PMID:19463063
- CWT1 (Cwt1p): null, heterozygous diploid, classical genetics PMID:19908200
- TUP1 (chromatin-silencing transcriptional regulator): null, homozygous diploid, classical genetics PMID:12576958
- QCR8 (ubiquinol--cytochrome-c reductase subunit 8): null, homozygous diploid, classical genetics, 100% survival and reduced kidney burden PMID:41358723; null, homozygous diploid, classical genetics, 100% survival PMID:41358723
- ARO2 (bifunctional chorismate synthase/riboflavin reductase): repressible, heterozygous diploid, large-scale survey PMID:21135205
- NPL6 (Npl6p): repressible, heterozygous diploid, large-scale survey PMID:21135205
- CYR1 (adenylate cyclase): null, homozygous diploid, classical genetics PMID:11694594
- SLU7 (mRNA splicing protein): repressible, heterozygous diploid, large-scale survey PMID:21135205
- CAALFM_C403130WA (GPI-anchor transamidase subunit): repressible, heterozygous diploid, large-scale survey PMID:21135205
- HFL1 (DNA polymerase epsilon noncatalytic subunit): null, homozygous diploid, classical genetics PMID:39207097
- CAALFM_C406210CA (RNA-binding GTPase): repressible, heterozygous diploid, large-scale survey PMID:21135205
- CAALFM_C404120CA (TFIIH/NER complex subunit): repressible, heterozygous diploid, large-scale survey PMID:21135205
- GUA1 (GMP synthase (glutamine-hydrolyzing)): repressible, heterozygous diploid, large-scale survey PMID:21135205
- PHR1 (Phr1p): null, homozygous diploid, classical genetics, BALB/C or C57BL/6J mice PMID:20375342; null, homozygous diploid, classical genetics PMID:7591097
- SNF2 (SWI/SNF catalytic subunit): null, homozygous diploid, classical genetics PMID:16647065
- TAF60 (Taf60p): repressible, heterozygous diploid, large-scale survey PMID:21135205
- URA7 (CTP synthase): repressible, heterozygous diploid, large-scale survey PMID:21135205
- TIF35 (translation initiation factor eIF3 subunit g): repressible, heterozygous diploid, large-scale survey PMID:21135205
- YTM1 (Ytm1p): repressible, heterozygous diploid, large-scale survey PMID:21135205
- CAALFM_CR00230WA (uncharacterized protein): repressible, heterozygous diploid, large-scale survey PMID:21135205
- AUR1 (inositol phosphorylceramide synthase): repressible, heterozygous diploid, large-scale survey PMID:21135205
- FTR1 (high-affinity iron permease): null, homozygous diploid, classical genetics PMID:10807578
- VMA7 (H(+)-transporting V1 sector ATPase subunit F): null, homozygous diploid, classical genetics PMID:15870472
- RAD52 (recombinase): null, homozygous diploid, classical genetics, low inoculum, exhibits decreased kidney colonization and decreased virulence at high inoculum PMID:16299301
- FAS1 (tetrafunctional fatty acid synthase subunit): repressible, heterozygous diploid, large-scale survey PMID:21135205
- CAALFM_C502070CA (RNA-binding ATPase activator): repressible, heterozygous diploid, large-scale survey PMID:21135205
- SSK1 (mitogen-activated protein kinase kinase kinase): null, homozygous diploid, classical genetics PMID:10639412
- TUB1 (alpha-tubulin): repressible, heterozygous diploid, large-scale survey PMID:21135205
- CAALFM_C700780WA (RNA-processing protein): repressible, heterozygous diploid, large-scale survey PMID:21135205
- CNB1 (calcineurin regulatory subunit B): null, homozygous diploid, classical genetics PMID:15557662
- CAALFM_C303260WA (cleavage polyadenylation factor subunit): repressible, heterozygous diploid, large-scale survey PMID:21135205
- CAALFM_C103830CA (exosome non-catalytic core subunit): repressible, heterozygous diploid, large-scale survey PMID:21135205
- PRP8 (U4/U6-U5 snRNP complex subunit): repressible, heterozygous diploid, large-scale survey PMID:21135205
- CAALFM_CR03600CA (coatomer subunit zeta): repressible, heterozygous diploid, large-scale survey PMID:21135205
